Organism: Homo sapiens
Source: ChEA3 tissue library, urinary
Content: genes co-expressed with the factor in samples of this tissue

Co-expressed genes (300):
ISL2, MNX1, LRFN1, FOXG1, FOXB1, URB2, MAPK8IP2, RP11-578F21.10, SMIM45, FZD9, GEMIN4, LRP3, INSM1, RP11-261C10.7, TLX3, POLD1, XRCC3, ZNF282, NLE1, GBX2, EPHA8, HMX1, RASL10B, NOC2L, TWNK,
DHX34, ESPL1, FOXO3B, GTPBP3, ZNF646, SP9, CKB, NPPC, KIF26A, SBF1, MAP3K10, CERS1, DPF1, MYBBP1A, CNNM1, MBD3, FSCN1P1, FEM1AP2, NPTX1, HS3ST3A1, DHX37, E2F1, HASPIN, TUBBP1, RP11-424C20.2,
ZNF598, RPL4P5, ZNF574, IGF2BP1, P2RY11, ZNF703, ENTR1, DUS3L, CTU1, PRRC2A, PFAS, ZNF536, ZFP64, ICAM5, AC003006.7, SUV39H1, AJM1, RP11-2C24.5, TLX1, KDM5C, NTN3, EIF4A1P7, DHX30, TBL3, PELP1,
PDCD2L, LINC02693, FKBP4P6, PBX2P1, SCAF1, AARS2, EN2, EEF1A1P2, ARHGDIA, DDX54, TMEM201, SENP3, ATP1A3, SOWAHD, ASIC1, RP11-627K11.1, NPM1P14, ZNF142, SLC25A1P3, SH2B2, PROB1, CTB-33G10.1, UBE2O, EEF1GP5, KRT18P17,
PPRC1, GAPDHP2, MIEF1, GNG13, PRRT4, TAF5L, RAB39A, RP11-90H3.1, NXT1P1, AMH, HMGB2P1, MCM7, YY1, B3GALT6, TBPL2, NBPF17P, TUBB8P4, KRI1, RBM20, RPS26P28, FAM90A14, LRRC47, CAPN15, TRIM9, RP11-227D13.2,
ADNP2, TCOF1, RPSAP4, AC037459.4, JPH1, EDC3, RPS2P6, METTL8P1, SLC35F1, PKD1P6, NKX3-2, TCAF1P1, RPSAP46, RBM42, RPL27AP5, ACTBP8, ADIPOR1P2, ZNF687, KMT2B, CDT1, COCH, CTD-2571E19.3, DAXX, FOXD1, GBP1P1,
BICC1, AC002069.5, MAZ, RNPS1P1, DLL3, GUCA1B, ADAM11, PRDM13, DLX4, ZBED4, PANK4, RP3-347M6.2, ZNF807P, FASTK, ZC3H4, ESRRAP1, CBX6, GJD2, ACTMAP, RP11-125H8.1, POLRMT, MAPK12, FNDC8, VGF, PKNOX2,
PRR18, H2AC3P, RP3-337H4.6, RP11-561B11.1, TIGD5, RPSAP2, GATA6, CTD-2033A16.2, RPL7AP73, RPL7P54, NF1P5, JPH3, RP1-309K20.6, NALF2, KCTD15, FAM90A5, PHB1P3, EEF1A1P8, BCOR, ZIC2, ASPNAT, POLRMTP1, GSC2, NKX2-5, RP11-12D5.5,
CHERP, PHB1P11, GATA4, ZNF787, SMG8, AP000354.2, SENP3-EIF4A1, WRAP73, AC003002.4, LLGL1, FCGR2A, PRELID3BP6, PHF13, CHCHD2P6, FOXI3, REEP2, RP11-476M19.1, AC006538.4, CASKIN1, FBXL19, ZXDA, ZNF526, ELK2AP, CAD, HES4,
UHRF1, ATF4P4, RPSAP61, IRAK1, RP11-254A17.1, LBX1, HMX3, AEN, RPS2P48, LHFPL4, AC009299.5, RP11-710M11.1, MANEAL, DNAJB5P1, CEP57L1P1, SNAP47, DPYSL5, CTD-2375G15.1, SETD1A, GTSE1, DNAAF5, CBX8, EDC4, SCML1, BCORL1,
MDC1, TRIM28, RP11-528A10.1, PITX3, BRSK2, UTF1, PLK1, ENTREP3, VARS1, RCC2P7, ATP5MF-PTCD1, NOP2, RPSAP10, PRPF8, ADAT3, SKI, GRK6, HERC2P10, RP11-778D9.4, AC093698.1, TEX19, DCLRE1B, FOXE1, PUSL1, RP11-395C17.1,
XRCC6P5, ETF1P1, ZNF473, LONP1, MCM2, RP11-278L15.6, ZBTB39, FBL, GTF3C4, ZNF318, E2F2, WNT10B, KCNB2, HRK, RP11-41L14.1, TAF5, SNAPC4, POLG, RGS9BP, AFG2B, RP11-206P5.2, HMGB1P48, KSR1P1, MED26, RPRM

Transcription factor: NKX2-4 (NK2 homeobox 4)
